Organism: Danio rerio
Source: Alliance of Genome Resources disease annotations
Evidence codes: IEA electronic annotation

Associated genes (1):
- nppa (natriuretic peptide A): implicated via orthology, IEA based on NPPA (Hsa)

Disease: atrial standstill 2
A heart conduction disease that is characterized by a transient or permanent absence of electrical and mechanical atrial activity and has material basis in homozygous mutation in the NPPA gene on chromosome 1p36.
Identifier: DOID:0080663
Synonyms: ATRST2
Parent terms: is a autosomal recessive disease; is a heart conduction disease; is a Atrial Dilation and Standstill
